Organism: Homo sapiens
Source: miEAA, NPInter mature

microRNAs (2):
- hsa-miR-27b-3p
- hsa-miR-212-5p

microRNA set: DPF1
